Decreased circulating retinol-binding protein concentration
Homo sapiens, Human Phenotype Ontology gene annotations

The concentration of retinol-binding protein in the blood circulation is below the lower limit of normal.

Identifier: HP:0031032
Parent terms: is a Abnormal circulating retinol-binding protein concentration

Genes with this phenotype in their diseases (1):
- RBP4 (retinol binding protein 4): progressive retinal dystrophy due to retinol transport defect (OMIM:615147, 2/2)
